T cell activation
Homo sapiens, miEAA, miRPathDB GO Biological process mature

microRNAs (34):
hsa-miR-624-3p, hsa-miR-223-3p, hsa-miR-9-5p, hsa-miR-21-5p, hsa-miR-621, hsa-miR-22-3p, hsa-miR-146a-5p, hsa-miR-618, hsa-miR-126-3p, hsa-miR-150-3p, hsa-miR-200a-3p, hsa-miR-214-3p, hsa-miR-200b-3p, hsa-miR-133a-3p, hsa-miR-125a-5p, hsa-miR-3065-5p, hsa-miR-155-5p, hsa-miR-34b-5p, hsa-miR-625-3p, hsa-miR-101-3p, hsa-miR-127-3p, hsa-miR-582-5p, hsa-miR-27a-3p, hsa-miR-218-5p, hsa-miR-199a-5p,
hsa-miR-451a, hsa-miR-1181, hsa-miR-34a-5p, hsa-miR-224-5p, hsa-miR-205-5p, hsa-miR-29b-3p, hsa-miR-200c-3p, hsa-miR-148a-3p, hsa-miR-3191-5p
